Organism: Xenopus laevis
Source: Alliance of Genome Resources disease annotations
Evidence codes: IEA electronic annotation

Associated genes (2):
- rs1.L (retinoschisin 1 L homeolog): implicated via orthology, IEA based on RS1 (Hsa)
- rs1.S (retinoschisin 1 S homeolog): implicated via orthology, IEA based on RS1 (Hsa)

Disease: X-linked juvenile retinoschisis 1
A retinoschisis characterized by schisis (splitting) of the neural retina leading to reduced visual acuity in males due that has material basis in the RS1 gene on chromosome Xp22.
Identifier: DOID:0060763
Synonyms: congenital X-linked retinoschisis; juvenile retinoschisis, X chromosome-linked; RS1; X-linked juvenile retinoschisis; X-linked retinoschisis; XLRS
Parent terms: is a X-linked recessive disease; is a retinoschisis
